Organism: Homo sapiens
Source: Harmonizome dataset Pathway Commons Protein-Protein Interactions
Set type: interacting protein
Association: protein-protein associations from low-throughput or high-throughput protein-protein interaction data
Measurement: association by data aggregation

Genes (587):
ABRAXAS2 ACADSB ACTA1 ACTA2 ACTB ACTBL2 AGO1 AGO2 AGO3 AHCY AIFM1 AKAP1 ALB ALDH1B1 ALDH3A2 AMOT AMOTL1 AMOTL2 AMPD1 ANKRD28 ANXA1 ANXA7 APOBEC3B ARHGEF2 ARSB
ASPM ATAD1 ATAD3B ATG3 ATG4A ATG4B ATG7 ATP1A1 ATP5F1A ATP5F1B AURKB AZGP1 BABAM1 BABAM2 BAG4 BASP1 BCL2L1 BEND5 BRCC3 BUB3 C18orf32 C1orf35 C1QBP CAD CALD1
CAMK2G CAVIN1 CAVIN3 CCDC6 CCDC85C CCDC88A CCT2 CCT4 CCT5 CCT6A CCT7 CCT8 CDC42 CDK1 CDKN1A CEP170 CEP250 CFL1 CHTOP CIZ1 CKB CLINT1 CLTC CLTCL1 CNMD
COPB1 COPS5 CORO1C COXFA4 CPSF6 CPVL CRKL CRLF3 CSE1L CSNK2A1 CSNK2A2 CSNK2B CSPP1 CSTA CSTB CTPS1 CTSD CYFIP1 CYFIP2 CYP2C8 DAP3 DAPK1 DARS1 DAZAP1 DBN1
DCAF1 DCAF4 DCAF7 DDB1 DDX1 DDX17 DDX20 DDX3X DDX5 DENND3 DGAT2L7P DHX15 DHX8 DHX9 DLAT DLD DLST DMWD DNAJA1 DNAJC10 DNAJC7 DNMT1 DOCK6 DOCK8 DSP
DVL1 DVL2 DVL3 DYNC1H1 DYNLL1 EEF1A1 EEF1A2 EEF1G EEF2 EFTUD2 EIF4B EIF5A EIF5A2 ELAVL1 ENO2 EPB41L2 EPRS1 ERBB2 ERBB3 ERBIN ERH EWSR1 EXOSC2 F8 FASN
FBXO38 FKBP8 FLG2 FLNC FLOT1 FOXK1 FOXK2 FUS FYCO1 G3BP1 GABARAP GABARAPL2 GAPDH GART GCN1 GDI2 GFAP GGCT GMDS GMPS GRB2 GRB7 GRWD1 GSTP1 GTF2A1
GTF2I H2BC21 HACD3 HADHA HADHB HERC2 HLTF HMOX2 HNRNPA0 HNRNPA1 HNRNPA2B1 HNRNPA3 HNRNPAB HNRNPC HNRNPCL1 HNRNPD HNRNPDL HNRNPF HNRNPH1 HNRNPH2 HNRNPH3 HNRNPK HNRNPL HNRNPM HNRNPR
HNRNPU HNRNPUL1 HNRNPUL2 HSP90AA1 HSP90AB1 HSP90AB2P HSPA1B HSPA1L HSPA4 HSPA4L HSPA5 HSPA6 HSPA7 HSPA8 HSPA9 HSPB1 HSPH1 HUWE1 IGF2BP1 IK IKZF2 IL4R ILF2 ILF3 IQCB1
IQCE IQGAP2 IQSEC1 IRS4 KCMF1 KCTD20 KEAP1 KHDRBS1 KHSRP KIF23 KIF25 KIF3A KLHL12 KNDC1 KPNA2 KRT1 KRT10 KRT13 KRT14 KRT2 KRT24 KRT27 KRT5 KRT71 KRT75
KRT9 KYAT3 LATS1 LATS2 LGALS3BP LGR4 LIMA1 LMNA LMO7 LRCH1 LRCH2 LRCH3 LRCH4 LRPPRC LRRC47 LTV1 MAP1A MAP1B MAP1LC3A MAP1S MAP4 MAP7D1 MARK1 MARK2 MARK3
MARK4 MARS1 MAT2A MATR3 MAX MCCC2 MCM3 MCM4 MCM5 MCM6 MCM7 MCMBP MDH2 MFGE8 MICALL2 MIF MIPEP MLH1 MLH3 MOB1A MOB1B MOV10 MRPS11 MRPS14 MRPS22
MSH6 MTAP MTCL2 MTHFD1 MTHFD1L MYBBP1A MYC MYCBP2 MYH9 MYO18A MYO1B NAP1L1 NAV2 NCKIPSD NCOA5 NEK1 NEURL4 NFKB1 NIPSNAP1 NIPSNAP2 NLRX1 NME1 NONO NPM1 NRG1
NRXN3 NSD3 NSMAF NUCLEOLIN NUP160 NUP214 NUP98 OAT PABIR2 PABPC1 PAN2 PARD3 PARD6A PARD6B PARD6G PARK7 PCBP1 PCMT1 PCNA PDCD6 PDCD6IP PDHA1 PDIA6 PDXK PDZD2
PEF1 PHGDH PKM PLOD1 PLOD3 PNMA1 PNMA2 POFUT2 PPA1 PPIA PPIL4 PPM1G PPP1CA PPP1CC PPP1R13B PPP2CB PPP2R1A PPP6C PPP6R1 PPP6R2 PPP6R3 PRDX1 PRDX2 PRDX3 PRDX6
PRICKLE1 PRICKLE3 PRKAR2A PRKCI PRKDC PRPF38B PRPF39 PRPF6 PSMB5 PTBP1 PTPN13 PTPN14 PURA PYGL RAB11FIP5 RAC1 RAE1 RASSF1 RASSF10 RASSF2 RASSF5 RASSF7 RASSF8 RBBP4 RBBP6
RBM12B RBM14 RBM15 RBM15B RBM22 RBM3 RBMX RBMXL2 RCBTB1 RCC2 RCOR3 RHOA RIMS2 RIN3 RNF41 RNPS1 ROBO2 RPL11 RPL13 RPL14 RPL18 RPL18A RPL21 RPL3 RPL31
RPL38 RPL4 RPL5 RPL6 RPL8 RPLP0 RPLP1 RPLP2 RPP14 RPS13 RPS14 RPS16 RPS17 RPS2 RPS20 RPS3 RPS4X RPS8 RPS9 RRP1 RSU1 RTCB RUVBL1 RUVBL2 S100A14
S100A7 S100A9 SAAL1 SAFB SAFB2 SAMHD1 SAV1 SCML2 SCO2 SDHA SDK1 SEC23A SEC24B SEC31B SEC61A1 SEC61A2 SERBP1 SERPINB3 SET SF3A1 SF3B3 SFPQ SIRT7 SLC1A5 SLC25A13
SLC25A3 SLC25A5 SLC25A6 SMARCA4 SMARCC2 SMN2 SMR3B SNCA SNRNP200 SNRPC SNRPD1 SNRPD2 SNRPD3 SNRPE SNRPG SOX2 SPATA31E1 SPEG SPNS1 SPRR2E SPTAN1 SPTBN1 SQSTM1 SRP68 SRP9
SRPRB SRPX SRRM2 SRRT SRSF1 SRSF10 SRSF2 SRSF3 SRSF4 SRSF7 SRSF9 SSBP1 SSR4 STAU1 STK3 STK4 STOML2 STRBP SUCLG2 SUGT1 SYNCRIP TAF15 TARDBP TCP1 TECR
TFG THOC2 THOC6 TIA1 TIAL1 TIMM50 TK1 TMEM160 TMEM33 TMOD1 TNPO3 TNRC6B TP53 TP53BP2 TPM1 TPR TRA2A TRAP1 TRIM21 TRIM28 TRIM41 TRIP12 TSC1 TSC2 TTN
TUBA1C TUBA3C TUBA4A TUBB TUBB1 TUBB2A TUBB4B TUBG1 TUBGCP3 TUFM TUT4 TXN UBA52 UBC UBE2L3 UNC45A USP14 USP19 USP7 USP9X VANGL1 VCP VIM WDR6 WWOX
XDH XRN2 XYLT1 YAE1 YLPM1 YWHAG YWHAH YWHAZ ZCCHC8 ZNF207 ZNF326 ZNF638

Gene list: DOCK7
dedicator of cytokinesis 7. The protein encoded by this gene is a guanine nucleotide exchange factor (GEF) that plays a role in axon formation and neuronal polarization. The encoded protein displays GEF activity toward RAC1 and RAC3 Rho small GTPases but not toward CDC42. Several transcript variants encoding different isoforms have been found for this gene. [provided by RefSeq, Dec 2012] (NCBI Entrez Gene Database, 85440)
Link: http://www.ncbi.nlm.nih.gov/gene/85440
